Gene set: Benzamidine
Species: Homo sapiens
Database: Harmonizome dataset DrugBank Drug Targets
Description: A carboxamidine that is benzene carrying an amidino group. (Chemical Entities of Biological Interest Ontology, CHEBI_41033)
Link: http://www.drugbank.ca/drugs/DB03127
Set type: drug
Association: protein-drug associations by manual literature curation
Measurement: association by literature curation

Genes (9):
- ATOX1 (antioxidant 1 copper chaperone)
- CSNK2A1 (casein kinase 2 alpha 1)
- ECI1 (enoyl-CoA delta isomerase 1)
- KLK6 (kallikrein related peptidase 6)
- PLAU (plasminogen activator, urokinase)
- PRSS1 (serine protease 1)
- PRSS2 (serine protease 2)
- PRSS3 (serine protease 3)
- ST14 (ST14 transmembrane serine protease matriptase)
